Organism: Candidozyma auris
Source: Gene Ontology annotations
Aspect: biological process
Evidence codes: IEA electronic annotation

Genes annotated directly: acts upstream of or within, IEA (8):
B9J08_000741 B9J08_002868 B9J08_003319 B9J08_003574 CJI97_000742 CJI97_001821 CJI97_003215 CJI97_003647

Further genes annotated to more specific terms (2):
B9J08_001914, B9J08_005506

GO term: protein ubiquitination
The process in which one or more ubiquitin groups are added to a protein.
Identifier: GO:0016567
Synonyms: protein ubiquitinylation; protein ubiquitylation
Parent terms: is a protein modification by small protein conjugation
Child terms with annotated genes: protein polyubiquitination (2)
